# CTCFL K562 HG19

Organism: Homo sapiens
Source: ChEA3, ENCODE ChIP-seq library
Content: genes bound by the factor in one ENCODE ChIP-seq experiment

Putative targets (2158):
RPAP3, GNAZ, ESRRA, CA2, CBFB, SCAP, GALNT10, CSNK2A2, NDUFB11, RAB8A, FXR2, COP1, REEP5, ZNF384, TBX6, CUL5, POLG2, CDH24, SLC31A2, MESP1, MAP3K20, CTCFL, HLCS, FAM53B, POFUT4,
LRRC36, OTUD3, MELTF-AS1, CBS, DECR2, CENPB, CHGB, USP31, RIDA, ACBD6, MAPK8IP3, SORL1, FLT3LG, TRIM24, NFE2L3, STAG2, ZNF777, HINT3, KHK, FAM3C, ABHD8, FOXD3, PHF19, PREP, PSD3,
BPGM, DCAF17, JRK, MCIDAS, PRPF40B, NOMO3, TRIM37, UBAC1, RARS1, TBX1, MIDN, WT1-AS, ELOVL2, MAP3K5, TMEM141, SF1, ZNF398, RRAGB, RPL32, H4C5, IZUMO4, GPR39, SLC25A42, BBS5, C1QBP,
ETS2, ZNF800, ATP6V0D1, PKN3, ZNHIT6, TTLL4, SYCP2L, PXT1, RPL26L1, FASN, RPS15, SPIN1, TERF2, THAP8, FAM111A, BLOC1S4, REV1, VPS4A, PEAK1, ASAP2, SRSF4, GUSBP2, ZNF341, CHD7, GP1BB,
EIF1B, NPC1, RHOF, MICALL1, ACOT11, CYP20A1, MAF1, PDZD9, NAPA, TK1, CCPG1, ALG5, JUND, CNOT6L, RELT, HSPA12A, MGRN1, DGAT1, KCNJ11, SPATA2L, H6PD, THOC6, SLC25A38, SLC35G1, TDP2,
POLR3B, CYS1, POLR2J2, PRR14, HPCAL1, SHB, PRPF38A, EHD1, TPX2, DUSP4, SLC25A22, TGFB1, IFIH1, ECD, NEURL2, LIMA1, BCL2L1, TSPAN33, PRKCQ, KCNQ1OT1, WNT1, NIP7, COG8, TBCE, MIR663A,
PDRG1, CENPS, ZGPAT, NEURL3, TBX10, ZNF324B, PPP6C, MON1A, HEXA, RPL36A, PRSS30P, DEDD2, NAT10, IFT81, MAFG, KDELR1, STAG1, PSMB7, TIGD6, EEIG2, MRPL50, UBQLN4, KAT6B, PLEKHG2, EXOG,
HBQ1, NUDT18, GDF11, HMGXB3, AKAP8L, SGPL1, PTK2, LENG1, IDH3G, POLR2J4, EPB41L4B, NUDT8, SCO2, STK35, LRWD1, CNDP2, RSF1, ZC3H6, CXCL3, METTL9, ELMOD2, NDE1, EPB41L4A-AS1, IRF1, WBP2,
SMARCD1, MAFF, MED20, DRC2, GGACT, TEN1-CDK3, GABRA5, FHIP1B, CMTM4, SEPTIN2, HEBP2, PLCB3, AP2A2, SCARNA2, ARL2-SNX15, PPA2, IWS1, CT45A6, FAM50B, SRF, CNOT10, USP38, MYOM3, VEZT, NFU1,
SPRYD7, TSEN54, CABP1, EID2, TRIB3, MTDH, NRBF2, GPSM2, MANEA, VPS8, NFS1, GPR176, FADS1, POLR3H, FTSJ3, HAUS3, DDX46, ARHGAP11A, COIL, SAE1, ANKRD18DP, NQO2, MTMR3, DECR1, FAM53A,
MFSD11, MIR636, GEMIN4, MRPS2, RPL5, ZNF592, MAGEA8, TP53, ZNF837, TRIM58, NEIL2, NSUN4, CCDC88C, GXYLT2, CIAO3, PRPF6, MATN2, MRPL42, GNPTAB, SNAR-H, KMT2E, SLC25A44, CPSF6, GAPVD1, CPLANE2,
MTF1, ITM2B, E2F1, L2HGDH, TRADD, CAMTA2, RINT1, AP1S2, TFIP11, RAD21, TRMT112, ZNF250, DIAPH1, ENTREP3, ATL1, BATF2, ITGA9, ERMP1, XIAP, ADAMTS7, HIP1, H1-10-AS1, DNAJC11, NOM1, DMAC2L,
ZNF280A, MIPEP, ZXDC, TMEM64, KANSL2, PCM1, TMEM120A, PRELID2, TPTEP1, BLOC1S1, KBTBD3, MED4, STARD10, HADHA, NR2F1-AS1, EID2B, SCARNA16, WSCD2, ROMO1, MIR760, CRYBG1, PEX7, SURF1, PI4KA, HAX1,
CD2AP, BCAT1, AHDC1, RHOT2, SIRT4, NFATC3, CLDN1, EZR, NPAT, GDPD3, FDX1, RPS3A, SETD1A, DSG2, ANKRD46, TMEM132E, CEP126, WDFY2, BRF2, POLR2H, NAE1, CCNT1, USP12, VPS26A, CYB5D1,
ORC1, MAP2K1, ALPL, PINK1, NR2C1, DISP3, PSTK, DHRS13, MRPL41, LCLAT1, ZBTB42, COX8C, PTPN9, MTIF2, PRSS48, EEF1AKMT2, TMEM11, NMT2, NETO2, ZCCHC9, LYL1, MACC1, RBM10, LENG8, NUP210,
MGA, RFC2, ZNF821, KIAA1328, EIF4EBP1, WASL, ANKRD20A4P, CHD9, PRSS12, FAM117B, SNAPC5, GALNT11, SSR4, NUS1, MIR145, ZFP91-CNTF, RBBP5, VSTM4, ERAP1, NIPAL3, AIG1, SKA3, AGPS, LANCL2, CXXC1,
PLEKHJ1, LACTB, THUMPD1, ZNF326, CLPB, PRSS41, UCK1, GLIPR1L2, SAAL1, XK, ABHD5, CLOCK, ACOT13, ALDH1A2, RNF187, ZBTB45, CASP3, FA2H, TIPARP, COG2, NHERF1, RND3, DLGAP1-AS1, CCDC6, PAFAH2,
RHEB, PSCA, RPL18A, VBP1, EI24, EME2, SRD5A3, SACK1H, AP3S1, SFRP5, RPSA, GPR37L1, PTGER1, TNIP2, MRPL58, WRNIP1, FEM1A, DENND3, XYLB, CPSF7, AFMID, LSM4, PLK3, HOMER3, MEIS2,
PRELID1, PIGC, NDUFB7, SCN8A, ABCB8, HIRA, GPR160, PNPLA6, ADPRS, SHARPIN, ELL, EIF2B5, DDX21, TTC22, YKT6, FLOT2, MRPL38, SLC30A10, EIF2D, PACC1, FAF2, HMOX2, ALKBH5, VEGFA, TRAPPC5,
BLOC1S3, ZBTB7B, CCNL2, CLUL1, IARS1, TRMT2A, MIR3124, ZNF33A, FBXW5, VPS13D, TOMM6, GMIP, AKAP17A, B4GALNT1, FRG1BP, CAB39, PPDPF, PCSK7, NPDC1, SLC29A3, GRIK4, RRP7A, MOGS, BYSL, PRPF18,
PCGF5, NGFR, ZNF417, CDK17, ECI1, AKAP1, NECAB2, CTCF, H2BW1, HCFC1R1, TMEM150A, B3GAT3, PDXK, MTHFD1L, BAK1, CRK, DYNC1LI2, TOMM20L, DUSP14, ZBTB39, ATMIN, OVCA2, USP47, TMTC4, CAMK1D,
ZC3H7A, UQCRC1, KCTD19, IDS, LUC7L2, HDLBP, CENPS-CORT, PALM3, ZNF764, BICD2, UTP23, ALG13, ZBTB17, POU2F1, POLR2C, RSAD1, PLOD3, WT1, TMEM39A, UTP25, DENND4B, TUG1, MIGA2, SLC39A1, NSMCE4A,
ETFA, FAM32A, DENND10P1, FIBCD1, ASAP3, BRSK2, RAB11FIP1, KCNC3, SLC9A5, RPL10, TMX4, MARCHF3, MTERF1, FNDC5, SESN1, GNPAT, IDH1, HMCN1, STK24, TMEM184A, STOML1, SERPINB9, MRPL40, MST1, PKD2L2,
TLE3, MERTK, GAK, BRPF1, ARL2, TMEM60, CEMIP, PRKAB2, PRKAA1, SRSF9, CABLES2, RPL7L1, SUB1, CDCA4, TEAD4, ROR2, AQP11, ANKRD63, ADSS1, ACCS, HIBCH, SETDB1, RAC1, SLC35E4, SEMA4B,
TRIM14, ZC3H12C, CLEC16A, PPP3CC, PRSS21, MYO18A, CDK3, MIR153-1, PSMC3IP, EHD4, VPS37D, CUX1, KRI1, HIC1, TTC5, TMEM44, MBOAT7, SNAP29, HADHB, SLC27A2, IQGAP2, RALB, FDXACB1, SRSF10, ACOT7,
RPL32P3, USH1G, COMMD8, PIK3AP1, NMRAL1, RUNDC1, CTSZ, PLEKHH3, CBLN1, FAM66B, FAM20B, ACOX1, AFF1, ROCK1P1, GPCPD1, UBR2, MIR9-1, MLLT11, MRM1, MRPS33, STAG3L4, TOX, PAXBP1, SNX3, STAM2,
TRIM65, PTMS, ZBTB21, ZNF706, PTPRM, RFX7, SYNGR1, WDR70, ENTPD6, ATAD2B, RILPL1, POP1, CFAP58, BAHD1, BOD1L1, ANKRD17, GOLGA8A, IER3, SLC35B1, HRK, HM13, TIGD1, SDHAF2, GSTZ1, TMEM65,
ALKBH2, FOXP4, GGT7, DDX11L2, RANBP1, MTFR1, SNAI1, LY6K, UTP3, RDH10, RPS14, ZNF507, FAM133B, TWSG1, NDUFAB1, KCND1, MZT2B, CDK5, MBOAT1, SYNRG, HS1BP3, CRB2, B3GLCT, PKNOX2, PDLIM7,
DUSP9, GNPDA1, CACNB3, CCDC107, RAP1GAP, KCNAB2, ADNP, BMI1, MTMR9, CXCL2, SNHG12, STEAP1B, CCDC117, LZTR1, ZNF438, OTOP2, SDHA, UCK2, ADORA2B, TPR, CFL1, CTDSPL2, PPIL4, DYNLL1, MIR3648-1,
DAD1, RRP9, BTF3L4, PLSCR3, PCNT, ANKRD20A3P, ZNF808, SARAF, GMPS, TRAF6, ALMS1, TRIM13, MELTF, FYTTD1, CDCA8, CHST11, H2AZ2, CRACR2A, MIR762, FBXL8, TMEM219, KLHL8, B4GALT6, XTBD1, XXYLT1,
THRB, PDS5A, RASGRP1, DEGS1, MCTP1, ORC2, FAM171A1, MUS81, GPAT4, GOT2, LOH12CR2, IPO8, SRXN1, RNF123, AMFR, TIPRL, RNASEH2B, MED17, FAABTP, AP4B1, CDKN2AIP, LRRC71, AGFG1, BCR, SLC35B2,
MAN2C1, MAP7, C1GALT1, MOB3A, PEX12, NUDT7, DIPK1A, GPR3, IER2, MTCH2, KLHL12, SRSF8, TSPAN12, TCHP, ATP9B, MCFD2, GLTP, DAGLA, JUP, LAMP1, SNHG10, HSD11B2, GPC1, HPCA, CARM1,
IBA57, TMEM62, FRG1, MYO5B, ZDHHC5, GPRC5B, PRAME, FXYD7, EEF2K, SFR1, TWF2, STX1A, VPS33A, ITPRID2, H2AC15, CPAP, OAF, KHDRBS3, MRPS12, RRAD, APOO, UBE4B, SH2B1, CRLF3, CENPO,
CDC42BPA, THAP11, MAP2K2, FAM50A, ANKRD20A2P, SMPD2, ANKS6, DDX47, DROSHA, NOC3L, DTL, GBX1, PRP4K, SLC33A2, ZNF236, RAD51D, WDR18, GAA, PKN1, CNNM3, SH3GL1, TMEM63A, UBE2V2, INTS7, CBX2,
MACROD1, TTC32, OSGEPL1, NIPAL1, MILIP, SLC25A5-AS1, MAPRE1, MIEN1, POU3F1, ZDHHC13, CCS, GRWD1, LRRC61, ARFGEF2, RBSN, ARPC3, MIR484, DENND1C, SLC4A2, TSLIG1, SLC16A1, CCZ1B, PRDX5, DNMBP, CCZ1,
KCNH1, TRPC4AP, ACTR1B, CMPK1, SRRM3, MIR3189, ZNF385A, ZNF697, ODAD3, TOP3B, PAQR3, ZBTB34, TRRAP, YIF1A, SLC9A1, FSD1, NRXN2, ZNHIT2, KAT2B, SKIL, CDC73, PEX1, ZNF691, PLEC, TBC1D2B,
CETN4P, ZNF692, CEP57L1, KIF27, SYCE3, ACTL9, FAM149B1, TNS2, INPP5E, CSRNP1, CLCN3, SPHK1, ADAM19, LSS, SLC26A6, NUAK2, RAVER2, SYNJ2, CBLL1, MEGF8, SLC37A3, ABCB10, SMYD3, RAB24, POR,
ACTL10, STK10, NFKBIA, USP27X, NOL7, ANKH, EPHB3, FAM76A, AXDND1, ZRANB2, TSEN2, JADE1, TP53I11, TACR1, RNF144A, TGM2, ZNF638, AFDN, MIR3610, MED11, ERGIC3, PCGF1, GALT, AZI2, USP42,
BLM, CCNT2, PUDP, SEPHS2, HERPUD2, TM7SF3, BORCS5, STIP1, USP3, OCA2, EIF1B-AS1, BCAS4, RAB3B, CADM1, PTRHD1, LPCAT3, RCAN1, PPP2CB, PHTF2, SRP54, FSCN1, MLLT1, URB1, EARS2, USP2,
RALGDS, IRAK4, NUCB1, EHD2, ZC3H7B, LACTB2, QSOX1, RASGEF1C, GCHFR, CEP104, TMEM18, MEAF6, CALM2, UBFD1, ALG12, DPY19L1, SNX17, TOMM22, ZNF282, CASP6, PRSS50, XKR8, TOMM20, PRR23C, SMARCB1,
SLC30A4, SSBP1, SUDS3, ANKRD31, ABO, RAB32, GPR37, FBXO7, DAZAP1, KAT8, ALAD, PCGF2, MTG1, EIF5B, ABI1, POMT2, RBM22, LLGL2, TFEB, TEX11, DPH7, NYAP1, ATM, ZNF589, MDM2,
RAB33B, STEAP1, U2AF2, MRPL17, ADAMTSL4, DPP8, PIEZO1, MIR138-1, MIR1915, SATB2, CYB561D1, ZNF197, YPEL1, RNF216, BCL2L11, DSC2, TSC2, TRAPPC3, EPRS1, PGAP2, FHIP2A, MCM10, FAM131C, ADSS2, FHIP2B,
ZNHIT1, PCCB, LIN7B, PPARGC1B, SLC4A8, ANXA7, NSMAF, DEFB123, PRKCG, ANKRD36, FCHO2, DVL1, NFYC, LCE3A, BNIP1, POLDIP3, NPTXR, DEK, PURA, VIRMA, NUP98, FANCA, ARF1, ADK, HOXA10,
ETFDH, MSRB2, ZNF598, MAP1LC3C, PATL1, RNF25, TARBP1, RPS20, PLEKHA5, RTN3, DCAF16, NT5C, POM121, ANO6, ZNF7, SNORD124, ABCD4, CDHR2, GDF15, GATB, DNAH7, AP5Z1, UBE2Q2P1, AP3M2, ZNF616,
COL13A1, CEBPB, ABCC5, SPAST, RWDD3, CREB3L2, CISD3, DAPK2, COQ10B, PPP4R3B, PXN, NOP10, ENTPD7, PRTFDC1, E2F2, CPNE5, SNRPD1, FEM1B, ARL6IP1, ADCY5, TPT1, ZFYVE28, GCH1, BBS10, FLT4,
RUSC2, ABHD14B, FAM199X, PPM1J, SPRYD4, ABCA2, SIRT5, ZC4H2, TBP, VCP, HNRNPAB, NDUFV1, ZNF786, ADIPOR1, ZNF883, SAMD1, SCNN1G, OLFML3, ZNF268, PALM, GATAD2B, NXPH1, FBXO42, DYNLT2, RTL8A,
RBM39, APP, AARS2, PLEKHA2, FOXA3, EXD1, MIS18BP1, DGAT2, ATE1, HRAS, ACTL8, DCUN1D4, SMARCC2, EML1, DYNC2I2, RFK, TUBB2A, COPS7A, ARFGAP2, ADGRB2, BATF3, COCH, PCBP2, APBB2, AURKAIP1,
RBM19, PCIF1, DNAJC22, PTPN18, CSK, CBX8, ZNF746, NAGPA, CREG2, GLRX5, CCDC12, CPNE4, LRRC59, LSM11, RPP40, TMC7, RANGAP1, COQ2, HIPK1, FAM162A, KLHL5, TONSL, RPS19, ZNF593, ERAL1,
BANP, MRPL39, ZNF649, ERI2, SLC43A2, NFE2L2, ODAD4, CDC16, CILK1, ADAM30, HCN3, TP53BP2, DCLRE1B, NCOA5, CCDC87, DBNDD1, ANKRD39, PROCA1, CSPP1, VSTM2L, NUDT3, OXTR, TMEM208, GCLC, CDC34,
BOLA3-DT, PDE4A, INKA2, DPEP3, MRPL23, NABP2, TRAPPC12, ZDHHC8BP, ATG13, PPP1CA, MARCHF2, DDX52, MRPS16, RNF216P1, NDC1, RHEBL1, MAD2L1, CCND1, ZFP64, IL6R, UCHL3, PARP1, CEP135, TTLL12, KCNH4,
FGFBP3, POFUT2, ILK, CCNJ, PHLPP1, ZFYVE16, ZNF747, PPP5C, RBM17, IRF9, ENOSF1, TMT1B, MESP2, OR2L13, CHCHD5, FCHSD2, CDC14B, SEC14L1, PGBD2, SRP9, MAT2A, POLR2D, TMED3, IGSF9, RANBP9,
ALDH9A1, CBL, CBX4, VPS13A, KREMEN2, CARD9, GTPBP10, MMAA, NRARP, MSL3, SGTA, AMDHD2, N4BP3, SERF2, AGO1, PAIP1, BRD7, TUBB4B, SDK1, KCNA2, ANP32B, CES3, MYLIP, RP9, STK36,
PPP4R1, TYW2, NXPH3, MED23, NOL9, ELL3, PARP16, ZNF767P, SNAR-G1, PRIMPOL, ADD2, SOCS2, CMPK2, MIR1224, GSEC, ADAM15, KIF21A, REXO1, SUGP1, IMP4, MYSM1, CAPZA2, DESI2, CHEK2, RBM45,
TRAF4, MIR4664, ZNF22, ATL2, CTSA, TXNRD1, POGK, IGBP1, STAU2, COPG2, DNMT3B, HTR7, BPTF, MIR4651, SSBP4, EIF2S3, PSMD9, ZFPM1, ZW10, DEDD, CCDC127, PTPN11, CSNK1G2, MIR3618, CELF1,
ASF1A, ALKBH4, GUSBP1, TAF1C, TEX261, RAD21-AS1, TIPARP-AS1, GPER1, POLR3G, RBBP4, METAP1, ZFYVE9, SIRT1, DBIL5P, KCNJ6, UNC50, PCMTD2, TRAPPC6A, ACSL1, VPS18, R3HCC1, TLR5, MBTPS1, PPARA, TSLIG3C,
DSN1, SNX15, RBM34, AAAS, LIMK2, TNFRSF13C, JADE3, GIPC3, ZNF34, PRR7, DENND6B, ARHGAP22, SRCIN1, JAGN1, HIF1AN, ADAM10, SPAG1, CCDC90B, SPOCK1, GSTA4, RBM3, MIR3663, HARBI1, TTC7A, OXR1,
SH3GLB1, CD55, TMEM170A, HOOK3, SYS1, MRPL11, ACAT1, IRF3, MYL6B, NR4A3, PAFAH1B1, FBXO6, TSC22D2, CSRNP2, SEC24B, GORASP2, TSFM, APRT, BEND3, UST, CCND3, BCAR3, ZNF354B, LGALS8-AS1, XRN2,
STK4, LTBP2, ZNF843, KISS1R, HAUS6, POLR2J, PARP3, SNX19, BAZ1B, NUDCD3, PHAX, ZNF70, XPO6, ZFAS1, SACK1D, PLEKHA8P1, JKAMP, ADM, SLC19A1, ZNFX1, UBR7, USP22, BIRC2, SURF2, PCNA,
TUBGCP4, CDR2L, NCKAP1, DHX35, NOL11, PLCL1, RAB14, KIF1B, SCML2, ASF1B, CT45A1, ZNF611, GAS2L1, USP32, LINC00240, ATP1B3, ANKRD13B, SNHG20, ELL2, MAU2, SLC1A4, KCTD6, CENPF, CEP85, TALDO1,
PNRC1, MYCBP2, PLPP6, BCL7C, CREB3, LCORL, EPC2, IDE, SLC13A5, ARMC5, LRIG1, RBM8A, HFM1, FMNL3, METTL5, SGF29, PHKA2, TTPAL, GULP1, PCBD2, DET1, VPS35, CORO1C, CPNE2, EXTL3,
RPL36, BAX, HCG11, SLC37A4, YTHDF2, SLC1A5, NTHL1, KCTD17, RAB6A, RELN, ZNF584, POLR2J3, ATP8B3, PARK7, KIF11, NEDD4, LHPP, AFG3L2, PPP1R14B, DUSP1, JAG2, ZFP91, CDC25B, BCAT2, SLC25A10,
TEX19, NCKIPSD, MRPL34, PIK3R2, PLD3, ZNF664, WDR62, CCDC85B, NECAP2, REXO2, PRSS38, ZBTB33, CCT2, PSMD6, KAT5, N4BP2, RFFL, CGB7, KCTD12, PRMT1, UBE3D, EIF2B4, KPNA3, KDM1A, UBE2J1,
WDR27, RAB3IP, ZNF25, HDDC3, DDOST, GUSBP4, KIFAP3, CETN1, TRIM45, CASKIN2, PCK2, PRDX6, TMEM102, DFFB, RBM48, GDPD1, ROM1, EXOSC6, MED14, GFER, RTN4R, DTD1, SLC25A51, ARL16, STEAP2,
CDS2, RPL11, APBA1, KPTN, TMEM51, ENDOG, TMEM123, ABHD3, PPARD, USP4, ATP6V0B, ATP5MC2, CASP2, ZNF142, MIR3190, SPATS2, ZYG11A, MYCL, RIF1, NDUFAF4, BRAT1, RPL10A, TRAM1, MIR4683, NMU,
MYL12B, POP7, CALB2, YJU2, MYL6, PPIF, PCYOX1, SNAPC2, TBX18, MTHFS, TAF10, NLE1, F2R, DCTPP1, RGL2, ATG12, FNDC1, DNLZ, MIR3615, ANKLE2, MARF1, ULK3, TOLLIP, USP36, STXBP3,
EIF4E2, SCAF8, ANTKMT, PMPCB, DDX20, TMEM239, NCAPG, ZSCAN25, N4BP1, TMBIM1, PRKAB1, MIR4505, TAF7, PIR, SPR, CTBP2, CLGN, ZNF765, PCTP, RPGR, RBBP6, BBS12, ABCA3, SERTAD1, LETM1,
MIR3188, PNMT, GRAMD1C, ZNF212, RPRD2, FAM215A, ZNF425, MYO5A, KCNH8, NLRX1, PRMT3, KANK1, ZDHHC1, FGFR4, RRP1, KDM3B, ANKRD13D, WDR82, ATP5ME, SEC23A, EML3, TM6SF1, KLHDC2, AP1B1, RBM15B,
ZNF768, YWHAG, MIR17HG, DCBLD1, HGS, LPIN1, TMOD1, JMJD6, REPS1, RADIL, ZNF554, ICMT, UBE2L6, SAGE1, MECR, BAIAP2L1, PSMD1, MAP4K5, CCDC50, TMEM50B, SLCO3A1, NME4, PARL, ELP1, PUS7L,
SLC30A5, MIRLET7I, PIGH, COQ10A, AKR7A2, ZNF783, MICAL3, CTU1, SPECC1, ZFC3H1, CR2, ZNF256, H2AX, NBN, WARS2, LEO1, NOL3, XPOT, IGFBP4, SLC7A6, RPLP0, PCOTH, AP3M1, ARL4A, SLC35F2,
MIR148B, ITPR2, RGS10, VPS36, CORO2A, SPRY4, SAMHD1, KIAA0513, MIB2, PALS2, KMT2E-AS1, GTF2F1, ABITRAM, PIGO, PAK1, UBE3A, U2AF1, LRRK1, MIF4GD, CATSPER4, GPATCH1, TSPAN7, POLR3E, MAP2, SNHG11,
SIK1, MASTL, ZNF280B, OSBPL3, NCOA4, HSCB, IL19, ARMC10, NIPSNAP2, PRKCSH, TMEM52, CCDC92, ITM2C, RNU12, ZNF180, ST3GAL5, BMP1, NXF1, SCAF11, ADAM17, CLTB, SF3A2, SFI1, API5, FRMD6-AS1,
HNRNPLL, CHEK1, ACTR3C, AARSD1, AP4E1, NR6A1, PXYLP1, TEN1, CREM, OMA1, DHX34, ZCCHC3, BAMBI, MKNK2, PPM1F, GYG1, TLL2, LINC00466, MYO1D, HPD, IPO13, BOLA3, GCLM, HMSD, TMEM201,
PFDN4, ZC3H13, SYS1-DBNDD2, PGRMC2, BCS1L, FGF19, MACO1, EIF5, TYRO3, ARL4C, SLC25A4, NFKB2, OSBPL7, RAB26, RAD51, SNAR-I, QDPR, SPPL3, RPL39L, ZCCHC8, KMT2C, ZFP69B, DNM1, KCTD11, KATNA1,
MBLAC2, RHOT1, CEBPG, TP53I3, NPHP4, PCDHB10, TMEM175, ABCC10, STK26, NUDT17, CLCN7, PFKFB2, HECTD1, RGS9, EPB41L5, CCDC7, EP400, H2BC15, ACVR1, ZCCHC4, CTNNA2, CGB1, ARL8B, GDPD5, THAP2,
FABP5P3, TMEM255B, SF3A3, DNAJB14, DIRC3, ZNF772, SIAH2, RNF215, ELAPOR2, TBC1D9B, BBS2, ARVCF, RAB2B, EIF3G, PIERCE2, CXCL1, NBPF1, SNAPIN, KCTD20, PLAGL1, NDUFA6, FAM78B, MAST1, SCO1, TPGS1,
PCDHAC1, GAMT, TMEM221, H2BC26, DOCK6, DHX8, ZNF460, LETMD1, B3GALT4, USPL1, GALNT12, CCDC59, DTX2, TTC21B, ASB6, ANKRD19P, NRF1, RBPJL, ZNF594, PILRA, PSMC5, RAB12, CNIH1, TLN1, PTP4A2,
CRKL, MYL9, FSIP2, WDR26, TLCD5, ZNF582, TADA2B, UBA6-DT, PPOX, SVIL, SARS2, TEAD3, ROCK2, ANKRD52, ITPK1, SRRT, UBE2Z, RNF170, RAB1A, PMS2P4, RETREG2, CCSER2, SEPTIN9, ADAMTSL5, DUSP12,
TM2D3, TREH, SSRP1, PMVK, CXCR4, CIB2, TESK2, FIBP, SERPINB1, KDM2A, ZNF3, SOCS1, SH3KBP1, PPIL6, SLC48A1, CYP4V2, PIP5K1C, FBXO4, RUBCN, KIF13A, CEBPA, TBC1D14, MCM3AP-AS1, ZNF555, MAP3K6,
HSD3B7, NOMO1, INTS1, MLNR, BEND6, C1RL, DZIP1L, PGAM1, FZD5, POFUT3, WIPF2, CRELD2, PRICKLE3, AASDHPPT, FGD6, NHEJ1, ST3GAL4, SAMD4B, LRRC10B, TNFAIP3, RASD1, RUFY2, TDRD7, KHDC1, NMNAT3,
MAPK9, MAPK1, NECAB3, SH2B3, CDC42SE1, SPOCD1, YME1L1, RCC2, ZNF674, HOOK2, ANKRD10, VPS13C, CD8A, ITGB3, SEMA5B, ADCK5, KIF5A, NUDT15, PSRC1, QSER1, MDP1, CCN1, CRBN, NOB1, EPHX1,
TTC33, EXT2, COX11, CREB1, CYRIB, PPP1R9B, ZSWIM8, MIF, MARCHF8, SEMA3F, ANKRD6, LRRC20, DDX18, MTMR1, SLC66A1, CARS2, GTPBP4, IDUA, KLF5, C8G, GOPC, SMCHD1, GCFC2, METTL23, MATN4,
IL12A, KCTD18, SYNM, PAGE1, NDUFB10, TMEM272, PPP1CB, NMUR1, TMEM192, MZT2A, CDIPT, APBA3, CREB3L4, RMRP, MAP2K7, ESCO1, MSC, KLHL22, TRA2B, VDR, ESYT2, GPN3, MAPK1IP1L, ZNF761, SEPHS1,
TRAPPC10, RREB1, STX10, ZSCAN12, LRIG2, DOCK11, GRIN3B, FBL, B4GALT7, MRPL57, ZNF189, POLM, SNHG7, RDX, ABCA17P, PABPC4, RNF214, UBA6, COA5, GABPB2, SUPT3H, RAPGEF3, CHD1L, NOXA1, FBXO34,
H1-10, WASHC2C, PHF10, BLOC1S2, WWP2, ERLIN2, PATZ1, RPL36A-HNRNPH2, USP25, TRAPPC8, GMEB1, VILL, LPCAT4, TAF15, FBXL13, ZC3H10, FBXL9P, CHP1, P2RX4, PPP1R14A, BCRP2, RNF7, FRMD4B, RPL26, TMBIM4,
HDAC5, DDX6, EXD3, ACO1, ARIH2, TPD52L1, AGBL3, TUT4, POLR3A, SERTAD2, CENPV, TPGS2, EPHB4, FAM171A2, LIN54, B3GALNT2, CHCHD10, KIAA0040, GEMIN8P4, MRPS34, CERCAM, ARHGEF16, CFAP184, RPS17, CPSF1,
DCXR, NELFB, RABGGTA, KLHDC8B, TBC1D10B, FAR1, STXBP4, ADRM1, LMTK2, HFE, DENND10, BICD1, TOX4, DBP, ACVR1C, CPEB1, GLIPR2, COL23A1, FXN, NDRG3, ACBD5, CREG1, DTWD2, SMIM11, MTMR6,
XKR9, PKN2, TCF7L1, ORAI1, USP15, GNPTG, PDGFRL, GPRIN1
